Organism: Homo sapiens
Source: miEAA, MNDR precursor

microRNAs (2):
- hsa-mir-222
- hsa-mir-21

microRNA set: Tongue squamous cell carcinoma
